ubiquitin-protein transferase inhibitor activity
Gallus gallus, Gene Ontology annotations

Binds to and stops, prevents or reduces the activity of a ubiquitin-protein transferase.

Identifier: GO:0055105
Parent terms: is a enzyme inhibitor activity; is a ubiquitin-protein transferase regulator activity
Child terms with annotated genes: ubiquitin ligase inhibitor activity (8)
Aspect: molecular function
Evidence codes: IBA biological aspect of ancestor; IEA electronic annotation

Genes annotated directly (3):
- GLMN (glomulin, FKBP associated protein): enables, IBA; IEA
- OTUB1 (OTU deubiquitinase, ubiquitin aldehyde binding 1): enables, IEA
- PARK7 (Parkinsonism associated deglycase): enables, IEA

Further genes annotated to more specific terms (8):
- FBXO43 (F-box protein 43)
- FBXO5 (F-box protein 5)
- HTRA2 (HtrA serine peptidase 2)
- RPL23 (ribosomal protein L23)
- RPL37 (ribosomal protein L37)
- RPL5 (ribosomal protein L5)
- RPS20 (ribosomal protein S20)
- RPS7 (ribosomal protein S7)
